# Golgi vesicle transport

Organism: Nakaseomyces glabratus CBS 138
Source: Gene Ontology annotations
Aspect: biological process
Evidence codes: IEA electronic annotation

The directed movement of substances into, out of or within the Golgi apparatus, mediated by vesicles.

Genes annotated directly: acts upstream of or within, IEA (6):
CAGL0K06501g, CAGL0J10450g, CAGL0K06589g, CAGL0F03949g, CAGL0I02772g, CAGL0K08140g

Further genes annotated to more specific terms (25):
- CAGL0E04972g
- CAGL0E05896g
- CAGL0J08998g
- CAGL0D05346g
- CAGL0D03938g
- CAGL0F02871g
- CAGL0H00242g
- CAGL0G09911g
- CAGL0J04312g
- SEC28 (coatomer subunit epsilon)
- CAGL0M08162g
- CAGL0L01155g
- CAGL0B01551g
- CAGL0I07095g
- CAGL0D01760g
- CAGL0E03872g
- CAGL0M05027g
- CAGL0D00924g
- CAGL0I07381g
- CAGL0C01353g
- CAGL0A01848g
- CAGL0I09218g
- CAGL0D01078g
- CAGL0L13200g
- CAGL0I03102g

Identifier: GO:0048193
Parent terms: is a vesicle-mediated transport
Child terms with annotated genes: endoplasmic reticulum to Golgi vesicle-mediated transport (13); retrograde vesicle-mediated transport, Golgi to endoplasmic reticulum (4); intra-Golgi vesicle-mediated transport (1); post-Golgi vesicle-mediated transport (6); vesicle fusion with Golgi apparatus (1)
